Organism: Arabidopsis thaliana
Source: Plant Cistrome DAP-seq (O'Malley et al. 2016)
Assay: DAP-seq on PCR-amplified, unmethylated leaf genomic DNA
Peaks: 4364
Target rule: peak summit from 1,000 bp upstream to 200 bp downstream of the gene start

Genes with a peak near their start (1626):
3BETAHSD/D1, A/N-InvB, AATP1, ABA2, ABA4, ABCA7, ABCB12, ABCC3, ABCC4, ABCG14, ABI3, ACA1, ACA10, ACBP1, ACR8, ACS7, ACT9, ADNT1, AGD9, AGF2, AGL18, AGL56, AGL62, AGO3, AGP27,
AGP31, AGP9, AHP3, AIRP2, ALB3, ALDH2B4, ALE1, alpha-ADR, ANX2, APK2B, APO1, APRL6, APS2, AREB3, ARF4, ARFA1F, ARI9, ARK3, ARL2, ARLA1B, ARO1, ARO4, AT-HSFB2B, AT1G01250, AT1G01830,
AT1G01840, AT1G02070, AT1G02074, AT1G02391, AT1G03040, AT1G03050, AT1G03365, AT1G04330, AT1G04500, AT1G04684, AT1G04990, AT1G05710, AT1G06149, AT1G06340, AT1G06440, AT1G06450, AT1G06475, AT1G06550, AT1G06560, AT1G06840, AT1G07120, AT1G07200, AT1G07210, AT1G07280, AT1G07300,
AT1G07650, AT1G07690, AT1G07850, AT1G08050, AT1G08165, AT1G08315, AT1G08890, AT1G09040, AT1G09320, AT1G09575, AT1G09812, AT1G09980, AT1G10020, AT1G10120, AT1G10750, AT1G11112, AT1G11170, AT1G11175, AT1G11185, AT1G11572, AT1G11820, AT1G11960, AT1G11970, AT1G12800, AT1G12805,
AT1G12810, AT1G13195, AT1G13570, AT1G13605, AT1G13920, AT1G14040, AT1G14180, AT1G14688, AT1G14820, AT1G14910, AT1G15240, AT1G15450, AT1G15670, AT1G16022, AT1G16310, AT1G16680, AT1G16760, AT1G17340, AT1G18460, AT1G18770, AT1G18773, AT1G18810, AT1G18871, AT1G19010, AT1G19160,
AT1G19170, AT1G19330, AT1G19340, AT1G19600, AT1G19930, AT1G20530, AT1G20550, AT1G20800, AT1G20810, AT1G20823, AT1G20910, AT1G21520, AT1G21530, AT1G21740, AT1G21800, AT1G21835, AT1G22440, AT1G23700, AT1G23910, AT1G25500, AT1G26180, AT1G26190, AT1G26540, AT1G26680, AT1G26930,
AT1G27170, AT1G27190, AT1G27200, AT1G27250, AT1G27290, AT1G27900, AT1G28007, AT1G28060, AT1G28090, AT1G28190, AT1G28305, AT1G29290, AT1G29310, AT1G29370, AT1G29380, AT1G29730, AT1G29785, AT1G29790, AT1G29950, AT1G29951, AT1G29952, AT1G30016, AT1G30430, AT1G30600, AT1G31250,
AT1G31310, AT1G31440, AT1G31772, AT1G33475, AT1G33710, AT1G33830, AT1G34320, AT1G35350, AT1G35780, AT1G36070, AT1G36920, AT1G36942, AT1G44020, AT1G47390, AT1G47395, AT1G47610, AT1G48200, AT1G48210, AT1G48840, AT1G49310, AT1G49470, AT1G49790, AT1G49990, AT1G50100, AT1G50110,
AT1G50820, AT1G51340, AT1G51355, AT1G51520, AT1G52820, AT1G53039, AT1G53040, AT1G53050, AT1G53430, AT1G54020, AT1G54310, AT1G54460, AT1G54980, AT1G55200, AT1G55270, AT1G55800, AT1G55840, AT1G56400, AT1G56418, AT1G58090, AT1G58110, AT1G58590, AT1G59453, AT1G60230, AT1G61165,
AT1G61170, AT1G61370, AT1G62030, AT1G62045, AT1G62250, AT1G62350, AT1G62880, AT1G63510, AT1G63520, AT1G63720, AT1G63960, AT1G64180, AT1G64235, AT1G64290, AT1G64355, AT1G64700, AT1G64760, AT1G64920, AT1G66020, AT1G66500, AT1G66760, AT1G67340, AT1G67720, AT1G67800, AT1G68070,
AT1G68430, AT1G68470, AT1G69290, AT1G69420, AT1G69572, AT1G69580, AT1G69790, AT1G69910, AT1G70390, AT1G70470, AT1G70740, AT1G70944, AT1G70970, AT1G70990, AT1G71420, AT1G71430, AT1G71690, AT1G71828, AT1G71870, AT1G72010, AT1G72140, AT1G72210, AT1G72416, AT1G72960, AT1G73380,
AT1G74630, AT1G74790, AT1G74840, AT1G75800, AT1G76250, AT1G76800, AT1G76994, AT1G77020, AT1G77060, AT1G77290, AT1G77400, AT1G77405, AT1G77480, AT1G77500, AT1G77580, AT1G77660, AT1G77830, AT1G77840, AT1G77890, AT1G77940, AT1G78110, AT1G78250, AT1G78820, AT1G78860, AT1G78880,
AT1G78882, AT1G78890, AT1G80140, AT1G80220, AT1G80245, AT1G80450, AT1G80620, AT1G80831, AT2G01010, AT2G01023, AT2G01210, AT2G01410, AT2G01422, AT2G01710, AT2G01913, AT2G02880, AT2G03230, AT2G03470, AT2G03500, AT2G03780, AT2G03933, AT2G04070, AT2G04740, AT2G05270, AT2G05294,
AT2G05500, AT2G05510, AT2G05540, AT2G05720, AT2G05760, AT2G07687, AT2G08986, AT2G10537, AT2G10975, AT2G13720, AT2G13900, AT2G14270, AT2G14830, AT2G15240, AT2G15440, AT2G15730, AT2G16005, AT2G16019, AT2G16020, AT2G16230, AT2G16240, AT2G16245, AT2G16880, AT2G16881, AT2G17036,
AT2G17540, AT2G17650, AT2G18530, AT2G18570, AT2G18590, AT2G18750, AT2G18770, AT2G18780, AT2G19010, AT2G19320, AT2G19440, AT2G19540, AT2G19572, AT2G19700, AT2G19710, AT2G19850, AT2G20100, AT2G21670, AT2G21680, AT2G22345, AT2G22482, AT2G22941, AT2G23360, AT2G23440, AT2G23520,
AT2G23700, AT2G23780, AT2G23790, AT2G24310, AT2G24440, AT2G24700, AT2G24755, AT2G25070, AT2G25220, AT2G25250, AT2G25790, AT2G25920, AT2G26030, AT2G26190, AT2G26230, AT2G26380, AT2G26600, AT2G27130, AT2G27140, AT2G27402, AT2G27505, AT2G27680, AT2G27700, AT2G27710, AT2G28140,
AT2G28480, AT2G28580, AT2G28710, AT2G28810, AT2G30350, AT2G30362, AT2G30450, AT2G30620, AT2G30650, AT2G30700, AT2G31390, AT2G31820, AT2G32000, AT2G32110, AT2G32240, AT2G32487, AT2G32760, AT2G34080, AT2G34140, AT2G34150, AT2G34186, AT2G34190, AT2G34280, AT2G34670, AT2G34950,
AT2G35360, AT2G35733, AT2G35736, AT2G35880, AT2G35970, AT2G36340, AT2G36550, AT2G36570, AT2G36600, AT2G37100, AT2G37600, AT2G38090, AT2G38370, AT2G38510, AT2G38610, AT2G38920, AT2G38970, AT2G39850, AT2G39851, AT2G39860, AT2G40081, AT2G40230, AT2G40233, AT2G40520, AT2G41250,
AT2G41835, AT2G41905, AT2G42030, AT2G42080, AT2G42320, AT2G42360, AT2G43090, AT2G43110, AT2G43120, AT2G43795, AT2G43945, AT2G43990, AT2G44000, AT2G44210, AT2G44360, AT2G44660, AT2G45434, AT2G45460, AT2G45590, AT2G45850, AT2G46200, AT2G46380, AT2G46550, AT2G46890, AT2G47200,
AT2G47210, AT2G47250, AT2G47390, AT2G47790, AT2G47960, AT2G48030, AT3G01060, AT3G01270, AT3G01310, AT3G01325, AT3G01660, AT3G01750, AT3G01960, AT3G02070, AT3G02220, AT3G02290, AT3G02910, AT3G03150, AT3G03350, AT3G03550, AT3G03770, AT3G03880, AT3G04960, AT3G05250, AT3G05725,
AT3G06090, AT3G06142, AT3G06330, AT3G06455, AT3G06590, AT3G07290, AT3G07320, AT3G07500, AT3G07568, AT3G08030, AT3G08610, AT3G08620, AT3G08943, AT3G08947, AT3G10180, AT3G10190, AT3G10930, AT3G11210, AT3G11773, AT3G11860, AT3G11930, AT3G12760, AT3G12840, AT3G12915, AT3G12950,
AT3G13480, AT3G13525, AT3G13630, AT3G13898, AT3G13990, AT3G14170, AT3G14260, AT3G14780, AT3G15180, AT3G15420, AT3G15430, AT3G15690, AT3G15870, AT3G16020, AT3G16180, AT3G16230, AT3G16280, AT3G16800, AT3G17080, AT3G17120, AT3G17155, AT3G17190, AT3G17270, AT3G17800, AT3G18180,
AT3G18900, AT3G18950, AT3G19030, AT3G19035, AT3G19100, AT3G19790, AT3G19800, AT3G20380, AT3G20730, AT3G20898, AT3G21080, AT3G21710, AT3G22022, AT3G22520, AT3G22600, AT3G22620, AT3G22720, AT3G22723, AT3G22800, AT3G22968, AT3G22970, AT3G23190, AT3G23200, AT3G23420, AT3G23955,
AT3G23960, AT3G24420, AT3G24510, AT3G24518, AT3G24700, AT3G25120, AT3G25130, AT3G25190, AT3G25200, AT3G25660, AT3G25727, AT3G25750, AT3G26430, AT3G26747, AT3G26750, AT3G26760, AT3G27027, AT3G27040, AT3G27050, AT3G27150, AT3G27230, AT3G27390, AT3G27835, AT3G28155, AT3G28243,
AT3G28250, AT3G28310, AT3G28330, AT3G28620, AT3G29255, AT3G29633, AT3G29797, AT3G29830, AT3G30280, AT3G30345, AT3G32040, AT3G41761, AT3G41979, AT3G42940, AT3G43402, AT3G43490, AT3G43610, AT3G43900, AT3G44091, AT3G44171, AT3G44760, AT3G44955, AT3G44960, AT3G44970, AT3G45230,
AT3G45248, AT3G45285, AT3G45390, AT3G45460, AT3G46190, AT3G46240, AT3G46690, AT3G46990, AT3G47120, AT3G47130, AT3G48060, AT3G48180, AT3G48420, AT3G48550, AT3G48840, AT3G49142, AT3G49150, AT3G49650, AT3G50120, AT3G50180, AT3G50350, AT3G50620, AT3G50650, AT3G50800, AT3G50808,
AT3G50810, AT3G51070, AT3G51075, AT3G51290, AT3G51620, AT3G51710, AT3G51720, AT3G52260, AT3G52480, AT3G52610, AT3G52900, AT3G52905, AT3G52920, AT3G53950, AT3G54150, AT3G54160, AT3G54270, AT3G54390, AT3G54400, AT3G54410, AT3G54500, AT3G54760, AT3G54780, AT3G55430, AT3G56230,
AT3G56480, AT3G56760, AT3G57160, AT3G57450, AT3G58000, AT3G58210, AT3G58310, AT3G58420, AT3G58800, AT3G59020, AT3G59080, AT3G59230, AT3G59290, AT3G59440, AT3G59660, AT3G59670, AT3G60320, AT3G60450, AT3G60650, AT3G61610, AT3G61670, AT3G61950, AT3G62040, AT3G62050, AT3G62270,
AT3G62380, AT3G62422, AT3G62460, AT3G62530, AT3G63050, AT3G66652, AT4G00305, AT4G00910, AT4G01130, AT4G01593, AT4G01600, AT4G01671, AT4G01960, AT4G02410, AT4G02480, AT4G02660, AT4G02860, AT4G04180, AT4G04200, AT4G04670, AT4G04953, AT4G04972, AT4G05060, AT4G05497, AT4G07786,
AT4G08039, AT4G09090, AT4G09130, AT4G09160, AT4G09462, AT4G09640, AT4G09660, AT4G09950, AT4G10260, AT4G10390, AT4G10730, AT4G12450, AT4G12950, AT4G13590, AT4G14090, AT4G14096, AT4G14290, AT4G14300, AT4G14342, AT4G14380, AT4G14403, AT4G15160, AT4G15242, AT4G15660, AT4G15670,
AT4G15690, AT4G15830, AT4G15840, AT4G16140, AT4G16807, AT4G17360, AT4G17370, AT4G17565, AT4G17720, AT4G17810, AT4G17960, AT4G18500, AT4G18905, AT4G19180, AT4G19200, AT4G19410, AT4G20040, AT4G20095, AT4G20970, AT4G21240, AT4G22212, AT4G22280, AT4G22560, AT4G22980, AT4G23370,
AT4G23380, AT4G23670, AT4G24710, AT4G24840, AT4G25835, AT4G25980, AT4G26130, AT4G26280, AT4G26490, AT4G26620, AT4G26675, AT4G26701, AT4G26710, AT4G26950, AT4G27435, AT4G27560, AT4G27585, AT4G27590, AT4G27745, AT4G28100, AT4G28260, AT4G28330, AT4G28380, AT4G28650, AT4G28800,
AT4G28811, AT4G28940, AT4G29020, AT4G29033, AT4G29035, AT4G29590, AT4G29600, AT4G29620, AT4G29650, AT4G30020, AT4G30330, AT4G30350, AT4G31030, AT4G31360, AT4G31460, AT4G31740, AT4G32000, AT4G32600, AT4G32785, AT4G32860, AT4G33280, AT4G33290, AT4G33700, AT4G33960, AT4G34540,
AT4G34588, AT4G34630, AT4G35070, AT4G35380, AT4G35540, AT4G35720, AT4G36430, AT4G36750, AT4G37180, AT4G37280, AT4G37530, AT4G37550, AT4G37660, AT4G37690, AT4G37860, AT4G38340, AT4G38780, AT4G38781, AT4G38790, AT4G38980, AT4G39470, AT4G39600, AT4G39700, AT4G40040, AT5G01020,
AT5G01030, AT5G01050, AT5G01170, AT5G02330, AT5G02550, AT5G02920, AT5G03310, AT5G03640, AT5G03870, AT5G03905, AT5G04267, AT5G04350, AT5G04380, AT5G04550, AT5G04980, AT5G05790, AT5G05830, AT5G06120, AT5G06330, AT5G06670, AT5G07040, AT5G07310, AT5G07330, AT5G07360, AT5G07675,
AT5G07810, AT5G07940, AT5G07980, AT5G08350, AT5G08480, AT5G09345, AT5G09445, AT5G09720, AT5G09800, AT5G10235, AT5G10278, AT5G10290, AT5G10350, AT5G10570, AT5G10890, AT5G10970, AT5G11130, AT5G11660, AT5G11770, AT5G11780, AT5G12236, AT5G13720, AT5G13880, AT5G14370, AT5G14495,
AT5G15520, AT5G15660, AT5G15790, AT5G15948, AT5G15950, AT5G16450, AT5G16610, AT5G17570, AT5G17630, AT5G17850, AT5G17960, AT5G17980, AT5G18260, AT5G18310, AT5G18360, AT5G18403, AT5G18420, AT5G18980, AT5G18990, AT5G19060, AT5G19700, AT5G19900, AT5G20440, AT5G20810, AT5G21090,
AT5G22210, AT5G22310, AT5G22780, AT5G22791, AT5G22850, AT5G23155, AT5G23350, AT5G23370, AT5G23400, AT5G23405, AT5G23460, AT5G24155, AT5G24180, AT5G25050, AT5G25240, AT5G25280, AT5G25410, AT5G25770, AT5G26190, AT5G26280, AT5G26300, AT5G26620, AT5G26800, AT5G26848, AT5G28000,
AT5G28690, AT5G33370, AT5G35525, AT5G36001, AT5G37160, AT5G37840, AT5G38070, AT5G38170, AT5G38760, AT5G40960, AT5G40970, AT5G41050, AT5G41060, AT5G41310, AT5G41470, AT5G41620, AT5G41685, AT5G42146, AT5G42200, AT5G42360, AT5G42370, AT5G42430, AT5G42500, AT5G42570, AT5G42720,
AT5G42860, AT5G43000, AT5G43180, AT5G43680, AT5G43960, AT5G44306, AT5G44565, AT5G44770, AT5G45000, AT5G45120, AT5G45720, AT5G45973, AT5G46710, AT5G46850, AT5G47060, AT5G47610, AT5G47790, AT5G48605, AT5G48657, AT5G48660, AT5G48680, AT5G48800, AT5G49015, AT5G49140, AT5G49152,
AT5G49215, AT5G49410, AT5G49800, AT5G49960, AT5G50010, AT5G50011, AT5G50012, AT5G50290, AT5G50860, AT5G51190, AT5G51570, AT5G51920, AT5G52280, AT5G52547, AT5G52882, AT5G53020, AT5G53144, AT5G53730, AT5G53740, AT5G53750, AT5G53780, AT5G53790, AT5G54210, AT5G54580, AT5G55507,
AT5G55530, AT5G55830, AT5G56040, AT5G56530, AT5G56790, AT5G56890, AT5G56920, AT5G57060, AT5G57130, AT5G57330, AT5G57730, AT5G58000, AT5G58120, AT5G58340, AT5G58610, AT5G59110, AT5G59360, AT5G59940, AT5G60285, AT5G60400, AT5G60610, AT5G61190, AT5G61412, AT5G62150, AT5G62576,
AT5G63100, AT5G63135, AT5G63710, AT5G64150, AT5G64341, AT5G64342, AT5G64343, AT5G64780, AT5G64816, AT5G65170, AT5G65660, AT5G65980, AT5G66817, AT5G67090, AT5G67120, AT5G67170, AT5G67430, AT5G67460, ATB' DELTA, ATBFRUCT1, ATCSLC08, ATDAD1, ATGP4, ATL4H, ATM,
ATMPK13, ATMYC1, ATRZ-1A, AtS40-3, ATSERAT3;1, AUG4, AUG7, B160, BAM2, BAM3, BAS1, BBX13, BCAT7, BEE2, BEH3, BGLU41, bHLH104, BKI1, BLH11, BLT, BNQ2, BPA1, BRG3, BRL1, BRL2,
BSK6, BUBR1, BZIP27, bZIP4, BZIP53, bZIP7, bZIP70, BZIP9, BZS1, CA2, CAB2, CALS1, CB5-C, CB5-E, CcdA, CCMH, CCP2, CCP3, CDF1, CDF2, CEL2, CHR38, CHUP1, CHX18, CHX21,
CIB1, CID12, CID4, CKX6, CLE14, CLE16, CLE22, CLE25, CLE41, CLE44, CLE9, CLO4, CLPB2, CLPB4, CMPG2, CNGC14, CNGC15, CNGC8, CNI1, COI1, CP12-1, CPK25, CRCK1, CRK1, CRK2,
CRK27, CRK3, CRLK2, CRN, CRR6, CRY2, CSLD2, CSP3, CUC1, CUL1, CWINV2, CYCA1;2, CYCB3;1, CYCD3;3, CYP51G1, CYP705A6, CYP715A1, CYP71A13, CYP71A25, CYP71B12, CYP71B36, CYP722A1, CYP96A9, DA1, DAC,
DAD1, DAG1, DBP1, DCL3, DDI1, DFD, DGR1, DHDPS1, DL1C, DPMS3, DSEL, DUR, DWA2, DWF4, EBS3, ECHIA, ECIP1, EDA16, EDA18, EFE, EHB1, EHD1, ELF3, ELF4, emb1441,
EMB1444, EMB1467, EMB2279, EMB2794, EMB3011, EMB3105, ENODL14, ENODL16, ENODL4, ENODL9, EPS1, ERD2, ERD6, ERF13, ESC, ETO1, EXL7, EXPA14, EXT3, F8H, FAD2, FAP2, FAS2, FBH2, FIM1,
FIP1, FLA10, FOA1, FOLK, FRA3, FRA8, FRD3, FT1, FUR1, FUT2, GA2OX2, GA2OX4, GAD4, GAE4, GAE5, GAE6, GAI, GALS1, GALS2, GALT1, GAPA-2, GATA12, GATA23, GATA6, GBF6,
GDCH, GEX2, GH9C2, GID1B, GID1C, GL3, GLR2.2, GLR3.6, GLU2, GLX1, GONST4, GPK1, GPP1, GRF1, GRI, GSL1, GSL11, GSL12, GSTF10, GSTL1, GSTT2, GSTU10, GSTU25, GSTU4, GTA2,
GUT1, H2AXA, HA5, HA6, HB-2, HB1, HB21, HB22, HCHIB, HDA9, HDG1, HDG8, HEB1, HEMG2, HIS4, HISN6B, HKT1, HSFB4, HTA12, HUA1, HVA22A, HXK3, HYR1, IAGLU, ICK3,
ICU2, IDD11, IDD14, IDD7, IDN2, IIL1, IMPA-5, IMPA-7, IPP1, IQD12, IQD13, IQD14, IQD5, IREG1, IRT3, ITPK4, IYO, J8, JAZ11, JMJ18, KAN2, KICP-02, KINESIN-13A, KLCR2, KNAT5,
KT5, KUP6, LAC8, LAG13, LAS, LBO1, LCR29, LCR30, LCR39, LCR48, LCR57, LCR7, LD, LDA, LEP, LGT8, LHCB2.1, LIP1, LOG4, LOH2, LOJ, LOX3, LOX4, LPPbeta, LSM6A,
LUL4, MAKR5, MAP65-7, MAP70-2, MAPKKK16, MC1, MCM5, MES5, MIR157a, MIR159b, MIR166b, MIR166e, MIR167c, MIR172e, MIR391, MIR393b, MIR394b, MIR399a, MIR418, MIR822, MIR837, MIR849, MKK4, MLO10, MNS2,
MOB1-like, MOD1, MOL1, MORF1, MP, MSL5, MSL6, MT2A, MT2B, mtLPD2, MTM2, MUB1, MYB0, MYB102, MYB113, MYB118, MYB55, MYB68, MYB69, MYB7, MYB84, MYR1, NAC005, NAC028, NAC044,
NAC047, NAC050, NAC052, NAC070, NAC077, NAC096, NAC097, NAP, NAT7, NF-YA3, NF-YA6, NF-YB11, NFU1, NIK1, NIK3, NLP7, NodGS, NOL, NP3, NPU, NRAMP1, NRAMP2, NRPD1A, NRT1.9, NUDX27,
NVL, OFP1, OFP5, OMT1, OVA1, OXS2, PAD3, PAP1, PAP2, PAP20, PAP29, PARP1, PBB2, PBE1, PBP1, PDE345, PEI1, PERK1, PFK5, PGK1, PGSIP3, PHT1;5, PHT3;3, PHT4;2, PHV,
PID, PIF7, PIN4, PIN6, PIP5K3, PIP5K9, PLDDELTA, PLR1, PLT2, PnsB2, PP2-A10, PP2-B1, PP2-B14, PPAN, PPX2, PRK2A, PRK5, ProT3, PRXQ, PSK1, PUB22, PUB29, PUM4, PUP5, PWP2,
PXY, PYD1, QUL2, RAD4, RAD9, RALFL26, RAP74, RBL14, REM22, RGP1, RHA1A, RHA2B, RHM3, RIC7, RIP1, RIP4, RL4, RLP24, RLP38, RPL12-B, RPN10, RPS2, RPT2, RPT5B, RPT6A,
RSZ22, RUL1, SAC51, SAP130a, SC3, SCAB1, SCPL15, scpl28, SCPL45, SDG14, SDP6, SEOR1, SERK1, SERK2, SETH6, SFR2, SGR5, SHN1, SHP2, SHW1, SK4, SK41, SKIP5, sks11, sks13,
sks18, SLD2, SNAP33, SOG1, SON1, SP1L2, SP1L4, SPA4, SPC98, SPDS1, SPL15, SPL4, SQS1, SRF1, SRF7, SRG1, STN1, STP4, STT3A, SUA, SUC5, SUS1, SUS6, SWEET4, SYP112,
SYP21, SYP23, TAG1, TAPX, TAS1A, TAS3b, TASIR-ARF, TBL28, TBL36, TCP4, TES, THE1, Tic22-III, TLP3, TMKL1, TMT1, TOC120, TOC132, TOE2, TOM20-3, TOM22-V, TOPP6, TPR16, TRB2, TRM24,
TRN2, TT12, TT16, TXR1, U2B'', UBC1, UBC29, UBL5, UBP1, UGE3, UGT72E2, UGT78D3, UMAMIT20, UMAMIT41, UNE12, UPL4, UTR2, VAMP713, VAMP725, VDAC1, VGDH2, VHA-A3, VIM2, VLN4, VPS28-1,
WIH1, WIP3, WOX13, WOX14, WOX4, WOX8, WRKY17, WRKY20, WRKY25, WRKY4, WRKY41, WRKY62, WRKY65, WRKY66, WRKY8, XBCP3, XCP1, XIF, XIP1, XYL4, YSL3, ZAC, ZIF1, ZIFL2, ZIP1,
ZPR2

Regulon: AT5G63260 binding targets
Family: C3H
Product: Zinc finger C-x8-C-x5-C-x3-H type family protein
GEO sample: GSM1925259
